glutamate metabolic process
Schizosaccharomyces pombe, Gene Ontology annotations

The chemical reactions and pathways involving glutamate, the anion of 2-aminopentanedioic acid.

Identifier: GO:0006536
Synonyms: glutamate metabolism; glutamic acid metabolic process; glutamic acid metabolism
Parent terms: is a amino acid metabolic process; is a dicarboxylic acid metabolic process
Child terms with annotated genes: L-glutamate catabolic process (1); ammonia assimilation cycle (3); L-glutamate biosynthetic process (4)
Aspect: biological process
Evidence codes: IBA biological aspect of ancestor; ISS sequence or structural similarity

Genes annotated directly (3):
- caa1 (aspartate aminotransferase): involved in, ISS
- dgc1 (D-glutamate cyclase): involved in, IBA
- maa1 (aspartate aminotransferase Maa1): involved in, ISS

Further genes annotated to more specific terms (6):
- alt1 (alanine aminotransferase Alt1)
- gdh1 (NADP-specific glutamate dehydrogenase Gdh1)
- glt1 (glutamate synthase Glt1)
- gdh2 (NAD-dependent glutamate dehydrogenase Gdh2)
- arg6 (acetylglutamate synthase Arg6)
- gln1 (glutamate-ammonia ligase Gln1)
